Gene list: PMC548501 F4
Species: Homo sapiens
Database: Enrichr library PFOCR Pathways 2023
Study: PMC548501
Set type: genes read from a pathway figure of a published paper
Resource: https://pfocr.wikipathways.org/

Genes (20):
- CDK4 (cyclin dependent kinase 4)
- TEF (TEF transcription factor, PAR bZIP family member)
- TGIF2 (TGFB induced factor homeobox 2)
- BRCA1 (BRCA1 DNA repair associated)
- BARD1 (BRCA1 associated RING domain 1)
- PCNA (proliferating cell nuclear antigen)
- CDK1 (cyclin dependent kinase 1)
- MET (MET proto-oncogene, receptor tyrosine kinase)
- CDK2 (cyclin dependent kinase 2)
- CDC27 (cell division cycle 27)
- MAP2K6 (mitogen-activated protein kinase kinase 6)
- GADD45A (growth arrest and DNA damage inducible alpha)
- EGF (epidermal growth factor)
- BTG2 (BTG anti-proliferation factor 2)
- BCL2 (BCL2 apoptosis regulator)
- CDK9 (cyclin dependent kinase 9)
- ELF3 (E74 like ETS transcription factor 3)
- SRM (spermidine synthase)
- CDK6 (cyclin dependent kinase 6)
- GADD45B (growth arrest and DNA damage inducible beta)
